# cotranslational protein targeting to membrane

Organism: Macaca mulatta
Source: Gene Ontology annotations
Aspect: biological process
Evidence codes: IEA electronic annotation

The targeting of proteins to a membrane that occurs during translation. The transport of most secretory proteins, particularly those with more than 100 amino acids, into the endoplasmic reticulum lumen occurs in this manner, as does the import of some proteins into mitochondria.

Genes annotated directly (2):
- TRAM1 (translocation associated membrane protein 1): involved in, IEA
- SEC61A1 (SEC61 translocon subunit alpha 1): involved in, IEA

Further genes annotated to more specific terms (14):
H9H5Q1, SEC61B, SEC61G, SEC63, SRP14, SRP19, SRP54, SRP68, SRP72, SRP9, SRPRA, SSR3, TRAM1L1, TRAM2

Identifier: GO:0006613
Synonyms: cotranslational membrane targeting; cotranslational protein membrane targeting; cotranslational protein-membrane targeting
Parent terms: is a protein targeting to membrane
Child terms with annotated genes: SRP-dependent cotranslational protein targeting to membrane (16)
